Gene set: abnormality of the astrocytes
Species: Homo sapiens
Database: Harmonizome dataset GWASdb SNP-Phenotype Associations
Description: An abnormality of astrocytes. (Human Phenotype Ontology, HP_0100707)
Link: http://jjwanglab.org/gwasdb/gwasdb2/gwasdb2/go_trait/HP:0100707
Set type: phenotype
Association: gene-phenotype associations by manual GWAS curation
Measurement: genetic association by data aggregation from genome-wide association and other genetic association studies

Genes (66):
SSBP2, USP10, APBA2, KAT2B, LINC00189, DCC, ABCC1, FARP1, CACNA1C, OGFRL1, FRMD8, PCSK6, IQSEC3, ITPR2, MAN1B1, SHROOM3, LOC146513, ZMYND15, TTYH1, LOC100507195, BTNL2, ALKBH6, DOCK1, CLIP3, SRGAP1,
SCARB1, PTPRO, PAQR5, GPA33, ADARB2, AIFM2, SP100, GTSF1, RNF168, FAM13A, DPH6, FOXP1, MRPL23, ARHGEF10, PPA2, DLG2, PRKN, GNAI1, NUDT3, PITPNM3, DOCK5, CDH23, DGKI, TMEM222, CEP128,
DAB1, PKHD1, GABRB1, AADACL3, ARID1A, INSC, LOXHD1, MARCHF1, MTHFR, SLIT3, MROH2A, RAI1, MTUS1, ADGRB3, SASH1, ONECUT2
